Organism: Danio rerio
Source: Gene Ontology annotations
Aspect: molecular function
Evidence codes: IBA biological aspect of ancestor; IDA direct assay

Genes annotated directly (4):
- gnrhr4: enables, IDA PMID:21669817
- gnrhr1: enables, IDA PMID:21669817
- gnrhr3: enables, IDA PMID:21669817
- gpr173 (G protein-coupled receptor 173): enables, IBA

GO term: gonadotropin-releasing hormone receptor activity
Combining with gonadotropin-releasing hormone to initiate a change in cell activity. Gonadotropin-releasing hormone (GnRH) is a peptide hormone responsible for the release of follicle-stimulating hormone (FSH) and luteinizing hormone (LH) from the anterior pituitary. GnRH is synthesized and released by the hypothalamus.
Identifier: GO:0004968
Synonyms: GnRH receptor activity; gonadotrophin-releasing hormone receptor activity
Parent terms: is a G protein-coupled receptor activity; is a protein-hormone receptor activity
